Gene set: PGK1
Species: Saccharomyces cerevisiae
Database: YeastEnrichr library PPI Hubs BioGRID 2018
Set type: interaction partners of the named gene

Genes (90):
- ACL4 (Acl4p)
- ACT1 (actin)
- AIM4 (Aim4p)
- ASR1 (ubiquitin-protein ligase ASR1)
- BCY1 (cAMP-dependent protein kinase regulatory subunit BCY1)
- BFR1 (Bfr1p)
- BRE5 (Bre5p)
- BUD27 (prefoldin-like protein)
- CCP1 (cytochrome-c peroxidase)
- CCT6 (chaperonin-containing T-complex subunit CCT6)
- CDC28 (cyclin-dependent serine/threonine-protein kinase CDC28)
- CDC43 (protein geranylgeranyltransferase type I subunit CDC43)
- CHS1 (chitin synthase CHS1)
- COP1 (coatomer subunit alpha)
- DHH1 (DExD/H-box ATP-dependent RNA helicase DHH1)
- DSN1 (MIND complex subunit DSN1)
- ECM29 (Ecm29p)
- GCN5 (histone acetyltransferase GCN5)
- GID7 (glucose-induced degradation complex subunit GID7)
- GIS2 (mRNA-binding translational activator GIS2)
- GLC7 (type 1 serine/threonine-protein phosphatase catalytic subunit GLC7)
- HFI1 (Hfi1p)
- HSP82 (Hsp90 family chaperone HSP82)
- IRA2 (Ras GTPase activating protein IRA2)
- IXR1 (DNA-binding transcription repressor IXR1)
- LSM1 (Lsm1p)
- LSM2 (Sm-like protein LSM2)
- LSM3 (U4/U6-U5 snRNP complex subunit LSM3)
- LSM4 (U6 snRNA complex subunit LSM4)
- LSM5 (RNA-binding protein LSM5)
- LSM6 (U4/U6-U5 snRNP complex subunit LSM6)
- LSM7 (Sm-like protein LSM7)
- LST8 (TOR complex subunit LST8)
- LTE1 (mitotic regulator LTE1)
- MAD2 (spindle checkpoint protein MAD2)
- MCM4 (MCM DNA helicase complex subunit MCM4)
- MCM6 (MCM DNA helicase complex subunit MCM6)
- MCM7 (DNA replication licensing factor MCM7)
- MED7 (mediator complex subunit MED7)
- MET18 (Met18p)
- MLP1 (Mlp1p)
- MLP2 (Mlp2p)
- NAB2 (mRNA-binding protein NAB2)
- NAB3 (Nab3p)
- NAM7 (ATP-dependent RNA helicase NAM7)
- NFT1 (putative multidrug transporter NFT1)
- NMD2 (Nmd2p)
- NNT1 (S-adenosylmethionine-dependent methyltransferase)
- NUP1 (FG-nucleoporin NUP1)
- PAT1 (deadenylation-dependent mRNA-decapping factor PAT1)
- PGK1 (phosphoglycerate kinase)
- PUF2 (Puf2p)
- PUF3 (mRNA-binding protein PUF3)
- PXA2 (ATP-binding cassette long-chain fatty acid transporter PXA2)
- RCK1 (putative serine/threonine protein kinase RCK1)
- RFA1 (replication factor A subunit protein RFA1)
- RLP7 (Rlp7p)
- RPF2 (rRNA-binding ribosome biosynthesis protein RPF2)
- RPN1 (proteasome regulatory particle base subunit RPN1)
- RPN10 (proteasome regulatory particle base subunit RPN10)
- RPN11 (proteasome regulatory particle lid subunit RPN11)
- RPN6 (proteasome regulatory particle lid subunit RPN6)
- RPT5 (proteasome regulatory particle base subunit RPT5)
- RVB1 (RuvB family ATP-dependent DNA helicase pontin)
- RVB2 (RuvB family ATP-dependent DNA helicase reptin)
- SAC6 (fimbrin)
- SAM50 (SAM complex subunit SAM50)
- SBP1 (Sbp1p)
- SEC27 (coatomer subunit beta')
- SHO1 (osmosensor SHO1)
- SMT3 (SUMO family protein SMT3)
- SPB4 (ATP-dependent RNA helicase SPB4)
- SPF1 (ion-transporting P-type ATPase SPF1)
- SPO12 (Spo12p)
- SSA1 (Hsp70 family ATPase SSA1)
- SSB2 (Hsp70 family ATPase SSB2)
- TCB3 (Tcb3p)
- TCO89 (Tco89p)
- TOM1 (E3 ubiquitin-protein ligase TOM1)
- UBC
- UBP3 (mRNA-binding ubiquitin-specific protease UBP3)
- ULP1 (SUMO protease ULP1)
- UPF3 (Upf3p)
- URN1 (Urn1p)
- VID24 (glucose-induced degradation complex subunit VID24)
- VID30 (glucose-induced degradation complex subunit VID30)
- YCF1 (ATP-binding cassette glutathione S-conjugate transporter YCF1)
- YIG1 (Yig1p)
- YKR104W (uncharacterized protein)
- YPT7 (Rab family GTPase YPT7)
